GO term: nicotinate-nucleotide-dimethylbenzimidazole phosphoribosyltransferase activity
Species: Pseudomonas aeruginosa PAO1
Database: Gene Ontology annotations
Description: Catalysis of the reaction: 5,6-dimethylbenzimidazole + nicotinate D-ribonucleotide = alpha-ribazole 5'-phosphate + H+ + nicotinate.
Identifier: GO:0008939
Parent terms: is a pentosyltransferase activity
Aspect: molecular function
Evidence codes: IBA biological aspect of ancestor; IEA electronic annotation

Genes annotated directly (1):
- cobU (nicotinate-nucleotide--dimethylbenzimidazole phosphoribosyltransferase): enables, IEA; IBA
